Organism: Homo sapiens
Source: DSigDB
Evidence: ChEMBL activity

Targets (10):
- STK11 (serine/threonine kinase 11)
- AURKB (aurora kinase B)
- CSNK2A1 (casein kinase 2 alpha 1)
- MAP4K5 (mitogen-activated protein kinase kinase kinase kinase 5)
- PLK4 (polo like kinase 4)
- RET (ret proto-oncogene)
- ABL2 (ABL proto-oncogene 2, non-receptor tyrosine kinase)
- AURKA (aurora kinase A)
- TNK1 (tyrosine kinase non receptor 1)
- MYLK (myosin light chain kinase)

Compound: Tozasertib
